Gene set: apicolateral plasma membrane
Species: Homo sapiens
Database: Harmonizome dataset COMPARTMENTS Text-mining Protein Localization Evidence Scores
Description: The apical end of the lateral plasma membrane of epithelial cells. (Gene Ontology, GO_0016327)
Set type: cellular component
Association: protein-cellular component associations from automated text-mining of biomedical literature
Measurement: association by text-mining

Genes (12):
RASGRF1, SMPD3, IFI30, AURKA, PARD6A, GJA1, HDAC6, GJB2, PROM1, DPP4, TJP1, CDC42
